Disease: spinal disease
Species: Caenorhabditis elegans
Database: Alliance of Genome Resources disease annotations
Description: A bone disease that is located in the spine.
Identifier: DOID:0060564
Synonyms: spinal diseases
Parent terms: is a bone disease
Child terms with annotated genes: spondylocostal dysostosis (3); atelosteogenesis (5); lethal congenital contracture syndrome (7); chronic recurrent multifocal osteomyelitis (1); vertebral hypersegmentation and orofacial anomalies (1); spondyloepimetaphyseal dysplasia (24); acromesomelic dysplasia, Maroteaux type (1); achondrogenesis type IA (1); X-linked spondyloepiphyseal dysplasia tarda (1); autosomal dominant osteopetrosis 2 (1); spondylosis (6); high grade glioma (249); spondylitis (9); Spinal Curvatures (35); Spinal Osteophytosis (1); Ossification of Posterior Longitudinal Ligament (3); Spinal Osteochondrosis (1)
Further genes annotated only to more specific terms: 322
Evidence codes: IEA electronic annotation

Associated genes (9):
- akt-1 (Serine/threonine-protein kinase akt-1): marker via orthology, IEA based on AKT1 (Hsa)
- akt-2 (Serine/threonine-protein kinase akt-2): marker via orthology, IEA based on AKT1 (Hsa)
- C27A7.3 (Ectonucleotide pyrophosphatase/phosphodiesterase C27A7.1;Ectonucleotide pyrophosphatase/phosphodiesterase C27A7.3): implicated via orthology, IEA based on ENPP1 (Hsa)
- cpl-1 (Cathepsin L-like): marker via orthology, IEA based on Ctsl (Rno)
- enpp-1 (Ectonucleotide pyrophosphatase/phosphodiesterase C27A7.1;NUC domain-containing protein): implicated via orthology, IEA based on ENPP1 (Hsa)
- fln-1 (Calponin-homology (CH) domain-containing protein;FiLamiN (actin binding protein) homolog): implicated via orthology, IEA based on FLNB (Hsa)
- hif-1 (Hypoxia-inducible factor 1;PAS domain-containing protein): implicated via orthology, IEA based on HIF1A (Hsa)
- ser-1 (G-protein coupled receptors family 1 profile domain-containing protein): marker via orthology, IEA based on Htr2a (Rno)
- set-16 (PHD-type domain-containing protein): marker via orthology, IEA based on KMT2D (Hsa)
